# interleukin-13 receptor binding (GO:0005144)

Organism: Mus musculus
Source: miEAA, GO Annotations indirect mature

microRNAs (3):
- mmu-miR-125a-5p
- mmu-let-7a-5p
- mmu-let-7e-5p
